Gene set: ZNF449 human tf ARCHS4 coexpression
Species: Homo sapiens
Database: Enrichr library ARCHS4 TFs Coexp
Set type: genes whose expression correlates most with the named gene across public RNA-seq samples
Resource: http://amp.pharm.mssm.edu/archs4

Genes (299):
ZNF254, AC011155.1, SGCB, MORF4L1, EXTL2, IL17RD, GLMN, SERINC5, ARL13B, RTN1, SCOC, BEX4, ABI2, FNBP1L, CTD-2537I9.19, HSF2, PHF6, RAET1K, ANKRD50, KMT2E, TSPAN3, MRPL42, TEX29, CCT4P2, AASDHPPT,
NAV3, ADH5, EIF1B, CHMP5, ELAVL4, BCAT1, CETN3, MYEF2, FIG4, R3HDML, RP11-548K12.6, RAB18, ZNF334, PTPRG, MSMO1, ZDHHC21, IGDCC4, DPYSL2, FEM1C, RP11-57K17.1, RP11-492I2.1, HLA-DPA3, THAP12P9, C18orf32, TUBA1A,
UBE3A, NREP, SRP9, RP11-117N2.2, DCUN1D4, SANBR, TUB, AC011043.1, FAM241B, STMN1, PAIP1, RIMKLB, CEP128, RAB41, USP11, CFL2, TBCK, ZBTB41, KLHL7, TOX3, CXADR, KIFAP3, MARCKS, ZNF146, STARD4,
UGGT2, RNASEH1P1, FUBP1, METTL15, NEIL2, CKAP2L, OTX2, ATF7IP, VEZT, RP11-849F2.7, SLITRK1, RFTN2, PEBP1, LRP12, TIPRL, PGAP1, EPHB1, ZNF654, ARMCX2, CUL4B, EXOG, PLCH1, UBA6, CREB5, NOP56P2,
RCN2, KLC1, PTBP2, MPZL1, GRIP1, PSAT1, GAREM1, SLC32A1, FBXL2, NUP210P3, CYP51A1, TCAIM, HNRNPH2, PFN2, SOX11, KRT18P48, MORF4L2, TUBB3, GAS2L3, MATCAP2, ATAD1, RP11-777F6.3, MOB4, ARL6, LYSMD1,
CHD7, NF1P7, THSD7B, TIMM21, LCOR, CALU, HMGCR, FZD3, TUBB2B, HSDL1, OR7E59P, ZNF391, ZNF708, ANKRD10, REEP1, KDM5B, UBLCP1, ZNF587B, ZIC2, AC090774.2, GET1, FDFT1, NUP93, DCC, ZNF451,
P4HA1, ABCA1, RND3, NCBP2, CNN3, DYNC1LI1, CRHR2, WSB1, OPN1SW, ALG1L10P, CD200, ZNF286A, PHF3, CTAGE3P, AC107982.4, ENPP7P2, PSPHP1, TRAPPC6B, TUT4, CTDSPL2, BRWD1, KLHDC9, CENPVL3, TMEM178A, FGF10,
RIPPLY1, SC5D, TOGARAM1, TSPAN6, BTBD10, TAS2R31, CALM2, TMSB15B, PKIA, DYNC1I2, TSC22D2, AC018641.7, PCDHGB4, TBL1XR1, PPP1R9A, UFSP2, TUBB, JPT1, MTX3, TMEM35A, RFX3, L3MBTL3, LIN7C, IDI1, ZNF233,
RP11-330C7.3, SLC6A15, ZNF649, YWHAZ, TCERG1, RP11-15H20.8, CADM1, TP53BP1, MAGED1, HMGN3, ATP6V1A, SRP14, SGCE, SPDL1, KLF7, BBS7, TRIM36, CH17-262O2.2, FBXO21, CBX5, RO60, AC027612.6, SAMTOR, ZBTB18, SUMO2,
FAM110B, LANCL1, ASAH2B, FEZF1, ACAT2, ZNF627, C17orf100, EXOC5, ZBED11, MEAF6, ZNF140, EFL1P1, SEPTIN2, ACVR2A, OSBPL9P4, RAB1A, SNAPC3, GDAP1, TNKS, TRAPPC13, LCA5, LL0XNC01-116E7.5, PCMT1, ZNF253, BLCAP,
MOSPD1, ZNF300, SINHCAF, PJA2, INO80D, AC005307.3, ANAPC13, COPS8, YWHAQ, STARD3NL, LRRC49, HDAC2, IL1RAPL2, ATF2, ATXN10, BNIP3P42, MAPK1IP1L, UBE2E3, RP11-310H4.6, TAC1, WDR41, ARRDC3, SMARCA5, ATAT1, PBX4,
SHPRH, VBP1, GSTA4, BTF3L4, RP11-406H23.5, TULP3, MINDY3, RAB6A, ENAH, NAP1L2, PCDHB2, C1orf198, TET1, UBE2Q2P6, MLLT11, MARCHF6, TCEAL8, TPI1, ERV3-1, GABARAPL2, PIGF, TMEM237, RAB3GAP2, UBE2E2
